Gene list: PMC7692401 F1
Species: Homo sapiens
Database: Enrichr library PFOCR Pathways 2023
Study: PMC7692401
Set type: genes read from a pathway figure of a published paper
Resource: https://pfocr.wikipathways.org/

Genes (17):
- SYNJ1 (synaptojanin 1)
- PINK1 (PTEN induced kinase 1)
- ATP13A2 (ATPase cation transporting 13A2)
- SCARB2 (scavenger receptor class B member 2)
- SMPD1 (sphingomyelin phosphodiesterase 1)
- UCHL1 (ubiquitin C-terminal hydrolase L1)
- FBXO7 (F-box protein 7)
- DNAJC6 (DnaJ heat shock protein family (Hsp40) member C6)
- VPS35 (VPS35 retromer complex component)
- TMEM175 (transmembrane protein 175)
- LRRK2 (leucine rich repeat kinase 2)
- GBA1 (glucosylceramidase beta 1)
- CTSD (cathepsin D)
- VPS13C (vacuolar protein sorting 13 homolog C)
- AMPH (amphiphysin)
- PRKN (parkin RBR E3 ubiquitin protein ligase)
- DNAJC13 (DnaJ heat shock protein family (Hsp40) member C13)
